Organism: Homo sapiens
Source: ChEA3 tissue library, all tissues
Content: genes co-expressed with the factor in samples of this tissue

Co-expressed genes (300):
RP11-390G14.1 GTF2IRD1P1 RP11-381O7.3 RP1-152L7.8 AGGF1P1 NCBP2AS2 PTTG3P UBE3D UBE2HP1 NDST4 FANCD2OS RP11-366M4.17 TUBA1A ZNF500 ZNF726 RP11-406H23.5 IGSF11 RNFT2 RPL38P3 DRAXIN SLC44A1 MAGED4B AC073657.1 IMMTP1 LUC7L3
ATCAY CTTNBP2 AC073325.2 CRMP1 HMGN1P24 COX4I1P2 TRIM27 GNL3LP1 RPL17P3 TRIM24 SOX4 TRO SOX2 TUBB2B RPL12P47 NREP RALGPS1 RAB40AL ZNF585A VANGL2 DPYSL5 PODXL2 JPT1 SAE1 ZNF542P
WWP1P1 ZRSR2 CRYBA1 AC092835.2 RPL26P3 NARF ZNF300P1 PATE4 HSPA14 CENPV ARID3B PAFAH1B3 SCB-64M4.1 DPH7 TFAP4 SRGAP3 AL354828.2 RPS24P18 MRPL44 ST8SIA2 YBX1P6 PGM5P2 TSLIG3C LSAMP RP1-15D7.1
RP11-398J16.1 AGO1 CHRNA7 NXN CRB1 OPHN1 TMEM266 EFS MMP21 CD200 C1orf35 MAP3K15 RPS10P14 IZUMO2 TUBB MORN4 RPL17P37 NIPSNAP1 RCOR2 ZNF785 ZKSCAN3 ZNF714 ATAT1 HERC2P5 TMSB10P2
SALL2 EIF2S3B TMEM200C SVBP KRABD4 FHP1 LENG9 LSM2 RAC1P2 PI4KAP2 CEP83 LRRTM4 LUZP6 ADD2 CEP89 QPCTL MACROH2A2 NYAP2 FNBP1L RP11-195C7.2 REEP2 RPL35P8 CTB-159G17.3 SYNDIG1 MAD2L2
MTND2P12 PRDM16 HCAR1 RPL7AP73 MATCAP1 RP11-331F4.1 RPL15 TOP3B RP11-269M20.1 FXYD6 PRPSAP2 AC005017.2 ZNF850 TUBB2A HERC2P8 C17orf75 CEP97 MARCKSL1 HNRNPA1 RP11-153I24.5 LCTL KIAA1958 FRMD4A NELFA ACD
IGHVII-30-43 RP11-321C24.4 KDM5B TSTD3P HINFP GPR173 AC012454.4 ZNF423 GRIA2 ZNF793 RCN2 ZNF33A TMEM52B MAGI1 ZNF738 ZNF286B ZNF730 BRD3 RPAIN RP5-890O15.3 GNRHR2 ARHGAP28 IL17RD INA ARVCF
AC074019.2 TCF23 SCHIP1 ZNF532 ENDOV TSSC2 CTB-47B11.1 UCHL1 PNMA8A RPSAP43 CXADR FBXO43 TET1 ZBTB35 CNTNAP3P5 RAD54L2 ZNF428 TCTN1 HDAC2 CNTNAP3P1 PSPN NASP ZYG11A RPL17P25 RP11-256K7.1
KLC3 ZNF470 ZBTB8A RP11-573G6.2 SMO LCMT1 AC005534.6 REV1 ZNF260 DPYSL2 GPC2 MAP1B KBTBD6 WNT9B ZNF677 GLI3 JAKMIP2 TMEM97 ZNF286A PPIAP14 OR2A1 YPEL1 ABC7-42404400C24.1 SPIRE2 MAP2
BAZ1B RBM28 CTD-2086L14.1 CPT1C FZD3 MMS22L MAST1 RP11-494M8.1 DPYSL4 BEX1 TMSB15A HMGB3 RPL21P40 PJA1 WRAP73 TLCD3B AC107081.1 AP4S1 NICOL1 CCDC34 BTF3L4 TMEM108 ZNF227 MAGI2 RP11-114H7.1
ZBTB8B TMEM105 USP11 RP11-24M17.3 CERS5 TAGLN3 METTL2B GDAP1L1 RP11-203I2.2 ZNF626 ZNF761 CTD-2206G10.2 RAD51B TIA1 DYNLT4 DFFA FAM9C ZNF397 TCF7L1 PAK5 CLCN2 FAM133B AC004953.1 NDN RND2
C22orf39 PAAF1 FBXO21 PGBD1 RP1-283E3.4 FDFT1 CA14 IL40 WNK3 ABI2 NPFFR1 IFT22 LRRC49 RPS18P9 ZNF341 EEF1G NKAIN1 TMEM35A SOX11 H3-3A BEX4 SPC25 FSD1 CHEK2 ENTREP3

Transcription factor: ZNF74 (zinc finger protein 74)
